Foxo1 (forkhead box O1)
Mus musculus, TransmiR v3, ChIP-seq

Level 1: binding at a predicted promoter (29):
- mmu-mir-101a
- mmu-mir-101c
- mmu-mir-106b
- mmu-mir-12191
- mmu-mir-12201
- mmu-mir-1934
- mmu-mir-1945
- mmu-mir-1946b
- mmu-mir-1956
- mmu-mir-204
- mmu-mir-25
- mmu-mir-26b
- mmu-mir-3057
- mmu-mir-350
- mmu-mir-3547
- mmu-mir-484
- mmu-mir-5104b
- mmu-mir-5106
- mmu-mir-5627
- mmu-mir-6236
- mmu-mir-695
- mmu-mir-6999
- mmu-mir-7012
- mmu-mir-7073
- mmu-mir-7240
- mmu-mir-7657
- mmu-mir-8111
- mmu-mir-93
- mmu-mir-9768

Level 2: binding at a promoter supported by high-throughput data (85):
- mmu-mir-103-1
- mmu-mir-1191a
- mmu-mir-1192
- mmu-mir-128-1
- mmu-mir-150
- mmu-mir-15a
- mmu-mir-16-1
- mmu-mir-1668
- mmu-mir-1898
- mmu-mir-1938
- mmu-mir-1958
- mmu-mir-1964
- mmu-mir-219b
- mmu-mir-22
- mmu-mir-26a-2
- mmu-mir-2861
- mmu-mir-28c
- mmu-mir-3064
- mmu-mir-3077
- mmu-mir-3084-2
- mmu-mir-30c-1
- mmu-mir-30e
- mmu-mir-32
- mmu-mir-33
- mmu-mir-331
- mmu-mir-3473g
- mmu-mir-3569
- mmu-mir-3960
- mmu-mir-5123
- mmu-mir-5125
- mmu-mir-546
- mmu-mir-5618
- mmu-mir-6345
- mmu-mir-6359
- mmu-mir-6387
- mmu-mir-6541
- mmu-mir-664
- mmu-mir-6899
- mmu-mir-6902
- mmu-mir-6905
- mmu-mir-6913
- mmu-mir-693
- mmu-mir-6931
- mmu-mir-6951
- mmu-mir-6952
- mmu-mir-6955
- mmu-mir-6966
- mmu-mir-6967-1
- mmu-mir-6967-2
- mmu-mir-6973a
- mmu-mir-6979
- mmu-mir-6997
- mmu-mir-7008
- mmu-mir-7017
- mmu-mir-7019
- mmu-mir-7026
- mmu-mir-7030
- mmu-mir-7042
- mmu-mir-7046
- mmu-mir-7052
- mmu-mir-7054
- mmu-mir-706
- mmu-mir-7061
- mmu-mir-7067
- mmu-mir-7068
- mmu-mir-707
- mmu-mir-7075
- mmu-mir-7082
- mmu-mir-7087
- mmu-mir-7089
- mmu-mir-709
- mmu-mir-7116
- mmu-mir-719
- mmu-mir-7219
- mmu-mir-7237
- mmu-mir-7651
- mmu-mir-7652
- mmu-mir-7661
- mmu-mir-7669
- mmu-mir-7670
- mmu-mir-7682
- mmu-mir-8098
- mmu-mir-8101
- mmu-mir-8102
- mmu-mir-9769
